Set: PMC4352712-NIHMS656781-supplement-1.pdf-12-ZNF567 ZNF567
Species: Homo sapiens
Database: Enrichr library Rummagene transcription factors
Study: PMC4352712
Set type: gene sets mined from supplementary tables of open-access papers
Resource: https://rummagene.com/

Genes (39):
BCAP29, BDH1, CCDC183, CD96, CEBPG, CMTM2, CTNNB1, CXCL5, CXCL6, DSG4, ERMN, GNAS, HDX, HECA, HIF3A, HSPG2, IFNAR1, IRAG1, LRRC40, MATN2, MC1R, MKNK2, MYH14, NECTIN2, OR10H3,
OR10H4, PLEKHO1, SLC7A1, SLCO1A2, SPR, TM4SF20, TNF, UGT3A1, UGT3A2, VDR, XIRP2, ZNF385B, ZNF483, ZNF880
